GO term: SA node cell to atrial cardiac muscle cell signaling
Species: Homo sapiens
Database: Gene Ontology annotations
Description: Any process that mediates the transfer of information from an SA node cardiomyocyte to an atrial cardiomyocyte.
Identifier: GO:0086018
Synonyms: SA node cardiac muscle cell to atrial cardiac muscle cell signalling; SA node cardiomyocyte to atrial cardiomyocyte signalling; SAN cardiomyocyte to atrial cardiomyocyte signalling; sinoatrial node cardiomyocyte to atrial cardiomyocyte signalling
Parent terms: is a SA node cell to atrial cardiac muscle cell communication
Child terms with annotated genes: SA node cell action potential (7)
Aspect: biological process
Evidence codes: ISS sequence or structural similarity

Genes annotated directly (1):
- CACNA1G (calcium voltage-gated channel subunit alpha1 G): involved in, ISS

Further genes annotated to more specific terms (6):
ANK2, CACNA1D, HCN4, KCNA5, SCN3B, SCN5A
